# normal m7G(5')pppN diphosphatase activity

Organism: Schizosaccharomyces pombe
Source: PomBase single-locus phenotype annotations

A molecular function phenotype in which the observed rate of m7G(5')pppN diphosphatase activity is normal (i.e. indistinguishable from wild type).

Genes whose perturbation gives this phenotype (1):
- dcp2 (mRNA-decapping complex catalytic subunit Dcp2): dcp2-F44A (amino_acid_mutation, Not assayed or wild type, Enzyme assay data) PMID:16341225; dcp2-F36A (amino_acid_mutation, Not assayed or wild type, Enzyme assay data) PMID:16341225

Identifier: FYPO:0003942
Parent terms: is a normal catalytic activity
